right lung cranial lobe
Mus musculus, Alliance of Genome Resources curated wild-type expression

Identifier: EMAPA:17991
Parent terms: is a right lung lobe
Child terms with annotated genes: right lung cranial lobe lobar bronchus (1); right lung cranial lobe bronchiole (1)
Aspect: anatomical structure

Genes expressed here (3):
- Foxa2 (forkhead box A2): (TS21, immunohistochemistry) PMID:9731531
- Sox2 (SRY (sex determining region Y)-box 2): (TS22, immunohistochemistry) PMID:40177910
- Sox9 (SRY (sex determining region Y)-box 9): (TS22, immunohistochemistry) PMID:40177910

Further genes annotated to more specific terms (2):
Frat1 Sfi1
